Organism: Homo sapiens
Source: Enrichr library CellMarker Augmented 2021
Set type: marker genes of a cell type
Resource: http://biocc.hrbmu.edu.cn/CellMarker/

Genes (100):
DOK2, FGR, JAML, TRGV10, RHOH, TBX21, FFAR2, PRF1, KLRK1, GZMB, ZNF683, FCRL6, IL12RB1, NCR3, ACAP1, LILRA6, TRAF3IP3, GPR65, GIMAP1, ARHGAP9, ZBP1, TRBC1, IL18RAP, BIN2, CD96,
FCAR, DPEP2, KLRB1, CFP, KLRF1, ARRDC5, PSTPIP1, NKG7, TRDC, CD8B, TRGV2, KIR3DL2, UBASH3A, CD3G, ITGAL, PRAM1, SCML4, GZMH, GNLY, TIGIT, AKNA, KIR2DL3, GZMM, SH2D1A, CD48,
ADGRE3, LILRA2, TRGC2, LY9, CXorf65, PADI4, NLRC3, SNX20, CD37, SH2D1B, APOBEC3A, SLC11A1, MEFV, GZMA, CST7, SIGLEC10, ITK, C16orf54, NCF1, CR1, NCR1, FCGR3B, KIR3DL1, CD247, KIR2DL1,
C11orf21, SLA2, TNFSF14, VNN2, GRAP2, S1PR4, CD300A, GBP5, NLRP12, NMUR1, RASGRP4, GZMK, CCL5, FASLG, SLAMF6, CXCR2, XCL2, CTSW, CD226, PYHIN1, CD244, LILRA5, MYO1F, FCN1, FPR2

Set: Natural Killer cell:Gut
